# ZNF717 (zinc finger protein 717)

Organism: Homo sapiens
Source: ChEA3, Enrichr query co-occurrence library
Content: the 300 genes that most often appear with the factor in gene lists submitted for enrichment analysis

Co-occurring genes (293):
PDE4DIP, KMT2C, SERPINB8, EGR1, FGFR1, CDC27, PXDN, HYDIN, ANKRD36, PRIM2, SYNE1, NCOA3, LRIG1, CADPS2, MUC16, PCDHB16, CXCL10, AHNAK2, CHD6, AURKB, MUC6, CYP21A2, MUC20, DLEC1, BHLHE40,
ZNF595, TTN, PCLO, LRP1B, HHAT, COLEC11, MUC4, VSIG2, BCLAF1, DDR2, DMD, FAT4, OSER1, IGSF3, CSMD1, ROBO2, PLPPR3, MRTFA, HOOK2, MAP2K3, PTP4A3, FRG1, CDH19, SGK1, FOS,
PLIN4, PKD1L2, COBL, ZNF91, AHNAK, CACNA1B, FAT1, NBPF10, KCNJ12, SVEP1, CES1, FREM2, CDH11, ZNF493, ABCA1, ROBO1, CHEK2, LAMA2, MKI67, NR3C2, SGK3, DACH1, SMIM29, KCNMB3, SVIL,
CTDSP2, NBEA, CACNA2D3, ZNF608, FRG1BP, SLCO3A1, PITRM1, PHLDA1, ARHGAP42, CLSTN2, CELSR1, PSD3, ABCB1, ZBTB20, AUTS2, SEMA3C, DDIT4, FMO4, ZNF737, PDPK1, MELTF, LAMA5, PLXNB2, HMCN1, FRAS1,
IRS2, OBSCN, ADGRV1, LGALSL, ZFHX3, RELN, TCF7L2, MACROD2, THBS1, PCDHGA5, NRXN1, PCMTD1, FLNB, DPYD, ASPM, SORBS2, PTCH1, SYTL2, FANK1, SYNM, MYLK, SETBP1, KIF26B, CDH4, NOTCH2,
CTBP2, DNAH11, VCAN, ANKRD36C, MME, PLXNA2, PTPRD, EXPH5, PKHD1L1, FBXO32, BCL2, PIGU, TXNIP, LPAR1, EFEMP1, GPRIN2, FBN2, MCTP2, DUSP6, ARRDC3, PABPC1, FANCA, CACNA1A, SOX5, MTUS1,
PLCL2, ZNF521, HOOK1, TINAGL1, ZBTB16, CITED2, HDAC9, ZFPM2, PTPRM, DOCK10, CNTNAP2, POLR1G, ANK3, TNS3, FHIT, LTBP1, NCOR2, ERBB4, FMN1, BACH2, DPP6, CTNNA2, CSMD3, ANXA1, NIBAN1,
SEMA6D, PRKCSH, FCGBP, AKAP12, EPHA3, NREP, ZNF681, CCN2, CPAMD8, PRSS3, MYOM2, TPTE, TENM1, COL12A1, DPYSL2, LGALS12, SMARCA2, ADGRL2, LOXL2, SEMA3A, MITF, TNXB, ZNF208, NCKAP5, GATA3,
GRIK5, PIK3R1, RBFOX1, MYOF, DST, SRGAP3, FMN2, OTUD1, JUN, CROCC, VWDE, TGIF1, AFF3, ATF3, TRAF3, ZMAT1, NRXN3, SCIN, ZNF704, SDK1, FRMD4B, CDH2, NAALADL2, IFI44L, ITIH5,
CNTN1, GBP3, FREM1, PDE4B, LHFPL3, HIVEP1, DUSP12, ZNF626, SYNE2, ADGRL3, THSD7A, PMEL, PDE4D, MYO10, RIMS2, LCOR, NBPF1, EPHA4, NLGN1, CNTN5, TRANK1, ID4, BMP2, NELL2, RGS2,
CYBRD1, ITGA6, PDGFC, WNK1, SLITRK6, PARP4, COL14A1, ALCAM, SATB1, ZNF519, ID1, TNIK, PATJ, SEMA3D, MET, MUC5B, EMB, SEMA6A, ATRNL1, ZNF880, DAPK1, CHD7, CNTN4, FAR2, TENM4,
RORA, LRFN5, RP1L1, PDZD2, METAP2, LFNG, AGAP1, PLCB4, PCDH10, CNTLN, PPARGC1A, MAML2, EFNA5, PIEZO2, NEDD4L, SERPINE2, CUBN, CPA4
